# lipid translocation

Organism: Rattus norvegicus
Source: Gene Ontology annotations
Aspect: biological process
Evidence codes: IEA electronic annotation

The translocation, or flipping, of lipid molecules from one monolayer of a membrane bilayer to the opposite monolayer.

Genes annotated directly: involved in, IEA (17):
- Abca3 (ATP binding cassette subfamily A member 3)
- Atp11b (ATPase phospholipid transporting 11B (putative))
- Atp9a (ATPase phospholipid transporting 9A)
- Abca4 (ATP binding cassette subfamily A member 4)
- Pitpnm1 (phosphatidylinositol transfer protein, membrane-associated 1)
- Pltp (phospholipid transfer protein)
- Mfsd2a (MFSD2 lysolipid transporter A, lysophospholipid)
- Pctp (phosphatidylcholine transfer protein)
- Abcg1 (ATP binding cassette subfamily G member 1)
- Pitpnm2 (phosphatidylinositol transfer protein, membrane-associated 2)
- Abca12 (ATP binding cassette subfamily A member 12)
- Ptch1 (patched 1)
- Atp11a (ATPase phospholipid transporting 11A)
- Atp8a2 (ATPase phospholipid transporting 8A2)
- Pitpna (phosphatidylinositol transfer protein, alpha)
- Pitpnb (phosphatidylinositol transfer protein, beta)
- Abca1 (ATP binding cassette subfamily A member 1)

Further genes annotated to more specific terms (55):
- Atp8b4 (ATPase phospholipid transporting 8B4 (putative))
- Stxbp1 (syntaxin binding protein 1)
- Tmem63b (transmembrane protein 63B)
- Syt1 (synaptotagmin 1)
- Xkr7 (XK related 7)
- Plscr3 (phospholipid scramblase 3)
- Atg9b (autophagy related 9B)
- Slc4a1 (solute carrier family 4 member 1 (Diego blood group))
- Cdc50b (cell division cycle 50 P4-ATPase accessory subunit B)
- Atp10a (ATPase phospholipid transporting 10A (putative))
- Serinc2 (serine incorporator 2)
- Abcc1 (ATP binding cassette subfamily C member 1)
- Atp8a1 (ATPase phospholipid transporting 8A1)
- Atp8b1 (ATPase phospholipid transporting 8B1)
- Ano4 (anoctamin 4)
- Slc66a2 (solute carrier family 66 member 2)
- Kcnn4 (potassium calcium-activated channel subfamily N member 4)
- Atp8b3 (ATPase phospholipid transporting 8B3)
- Tmem30c (transmembrane protein 30C)
- Ano5 (anoctamin 5)
- Atg9a (autophagy related 9A)
- Abcb4 (ATP binding cassette subfamily B member 4)
- Serinc5 (serine incorporator 5)
- Xkr8 (XK related 8)
- Rft1 (RFT1 glycolipid translocator homolog)
- Atp11c (ATPase phospholipid transporting 11C)
- Atp10d (ATPase phospholipid transporting 10D (putative))
- Xkr6 (XK related 6)
- Vdac2 (voltage-dependent anion channel 2)
- Plscr2 (phospholipid scramblase 2)
- Clptm1l (CLPTM1-like)
- Trpc5 (transient receptor potential cation channel, subfamily C, member 5)
- Vmp1 (vacuole membrane protein 1)
- Ano6 (anoctamin 6)
- Atp8b2 (ATPase phospholipid transporting 8B2)
- Plscr1l1 (phospholipid scramblase 1 like 1)
- P2rx7 (purinergic receptor P2X 7)
- Atp10b (ATPase phospholipid transporting 10B)
- Plscr4 (phospholipid scramblase 4)
- Ano9 (anoctamin 9)
- Serinc3 (serine incorporator 3)
- Abca7 (ATP binding cassette subfamily A member 7)
- Plscr5 (phospholipid scramblase family, member 5)
- Xkr4 (XK related 4)
- Atp9b (ATPase phospholipid transporting 9B)
- Plscr1 (phospholipid scramblase 1)
- Atp8b5 (ATPase, class I, type 8B, member 5)
- Ano3 (anoctamin 3)
- Cdc50a (cell division cycle 50 P4-ATPase accessory subunit A)
- Ano7 (anoctamin 7)
- Abcb1a (ATP binding cassette subfamily B member 1A)
- Abcb1b (ATP-binding cassette, sub-family B member 1B)
- Xkr9 (XK related 9)
- Tmem41b (transmembrane protein 41B)
- Abca2 (ATP binding cassette subfamily A member 2)

Identifier: GO:0034204
Synonyms: intramembrane lipid transfer
Parent terms: is a lipid transport; is a regulation of membrane lipid distribution
Child terms with annotated genes: glycolipid translocation (1); phospholipid translocation (58); sphingolipid translocation (5)
